# phosphate transmembrane transporter activity

Organism: Macaca mulatta
Source: Gene Ontology annotations
Aspect: molecular function
Evidence codes: IBA biological aspect of ancestor; IEA electronic annotation

Enables the transfer of phosphate ions from one side of a membrane to the other, up its concentration gradient. The transporter binds the solute and undergoes a series of conformational changes. Transport works equally well in either direction and is driven by a chemiosmotic source of energy. Secondary active transporters include symporters and antiporters.

Genes annotated directly (2):
- SLC25A3 (solute carrier family 25 member 3): enables, IEA; IBA
- XPR1 (xenotropic and polytropic retrovirus receptor 1): enables, IBA; IEA

Genes annotated directly: enables, IEA (4):
ANKH, SLC20A1, SLC20A2, SLC17A1

Further genes annotated to more specific terms (15):
LOC114669760 LOC695041 SLC17A7 SLC17A8 SLC25A23 SLC25A24 SLC25A25 SLC25A41 SLC34A1 SLC34A2 SLC34A3 SLC37A1 SLC37A2 SLC37A4 UCP2

Identifier: GO:0005315
Synonyms: inorganic phosphate transmembrane transporter activity
Parent terms: is a secondary active transmembrane transporter activity
Child terms with annotated genes: sodium:phosphate symporter activity (7); organophosphate:phosphate antiporter activity (9); phosphate ion uniporter activity (2)
